CSTF1 (Homo sapiens): relations recorded in MSigDB transcription factor motif sets

CSTF1 has its expression controlled by ELK1; GABPA; GABPB2; LEF1; MYB; NRF1.